Organism: Homo sapiens
Source: Enrichr library COVID-19 Related Gene Sets 2021
Set type: gene sets from coronavirus studies: infection signatures, host interactors and screen hits
Resource: https://maayanlab.cloud/covid19/

Genes (448):
A4GALT ABCB8 ABCC6 ABHD17A ABHD8 ACADS ACTR1B ADAM15 ADAP1 ADGRB2 ADGRL1 AGPAT2 AKR7A2 ALDH16A1 ALDH4A1 ALKBH7 ANAPC11 AP2S1 ARHGEF10L ARMC6 ARRB1 ARRDC1 ARSA ARVCF ASL
ATP13A2 ATP2A3 ATP6V0B ATP6V0E2 AURKAIP1 B3GALT4 B3GAT3 B4GALT7 BAD BBS5 BCL2L12 BIK BOP1 BTBD2 C6 CACFD1 CACNG6 CACTIN CADM4 CAPN15 CAPS CARD19 CBX6 CCDC124 CCDC167
CCDC22 CCDC61 CCDC85B CCNO CD151 CD74 CD81 CD82 CDC42EP5 CDT1 CHCHD2 CHCHD5 CHID1 CHMP1A CHPF CHST12 CHTF8 CIB1 CIMAP1B CKB CLDN3 CLDN4 CLDN7 COMMD4 COMMD5
COMT COMTD1 COPE CORO1B COX14 COX8A CPAMD8 CPPED1 CPTP CRB3 CRIP2 CSNK1G2 CTSD CTXN1 CYB561A3 CYBA CYC1 CYP2W1 CYSRT1 DAPK3 DCAF15 DDIT4 DDT DDTL DDX49
DEF8 DEGS2 DGAT1 DGCR2 DGCR6 DGCR6L DHRS13 DLK2 DNPH1 DOHH DPP7 E4F1 ECI1 EEF1D EEF2KMT EHMT2 ELOB EMC10 ENDOG EPN1 EPPK1 ESPN ESRRA ETFB FAAP100
FAAP20 FADD FAM234A FAM53B FASTK FAU FBLN2 FBXL15 FBXL18 FBXO2 FBXW5 FBXW9 FDXR FKBP8 FNDC11 FURIN FXYD3 GALK1 GALNT18 GAMT GAS6 GATD1 GIPC1 GMEB2 GNPTG
GPAA1 GPRC5C GPS1 GRK2 GSDMD GUK1 HACL2 HAGHL HDAC11 HES4 HES6 HPS6 HS3ST6 HS6ST1 HSF1 IFRD2 IL17RC IL34 INTS5 IRF2BPL IRF3 ISOC2 ISYNA1 ITPA JOSD2
JTB JUND KATNB1 KCNQ1 KIAA2013 KLC3 KLHDC8B KLHL26 LAGE3 LAMTOR4 LENG9 LFNG LGALS7 LRFN4 LRP5 LRRC26 LRWD1 LSM7 LTF LYNX1 LYPD2 LYPLA2 LZTS2 MAD2L2 MAP2K2
MAP3K11 MBD3 MCRIP1 MCRIP2 MED16 METTL26 METTL27 MGAT3 MIEF2 MIIP MPST MRPL12 MRPL23 MRPL34 MRPL41 MRPL55 MRPS12 MRPS26 MSLN MVD MVP MXD4 MZT2A MZT2B NACC1
NACC2 NAPRT NBL1 NCAPH2 NCKAP5L NCLN NDUFA11 NDUFAB1 NDUFB11 NDUFB7 NDUFV1 NELFB NEURL3 NHERF2 NME3 NOP53 NOSIP NR1H2 NR2F6 NTHL1 NUBP2 NUDT14 NUDT16L1 OGFR OXLD1
PAK4 PAQR4 PAXX PDLIM4 PEPD PEX10 PEX11G PEX16 PEX6 PGLS PHPT1 PIN1 PIP5KL1 PITPNM1 PITX1 PKN3 PKP3 PLD3 PLEKHJ1 PLIN3 PLPPR2 PLXNA1 PMVK POLR2E POLR2L
POR PPDPF PPP1R16A PPP1R37 PPP2R1A PPP4C PRADC1 PRR12 PRR15 PRSS8 PSKH1 PSMA7 PSMB10 PTPA PTPRU PUF60 PUSL1 PWWP2B QSOX1 RAB24 RAB26 RAB40C RAB43 RABEP2 RANGAP1
RASSF7 RBM42 REEP6 REPIN1 REX1BD RGS19 RHBDD3 RHBDF2 RNF126 RNH1 RNPEPL1 ROMO1 RPL28 RPL29 RPL3 RPL39 RPS19 RPS19BP1 RPS28 RPS29 RPS5 RPS9 RPUSD1 RRAD SAYSD1
SBF1 SBNO2 SCAF1 SCAND1 SCARF2 SCRN2 SDSL SELENOH SERF2 SF3B5 SHISA8 SIGIRR SIPA1 SIRT6 SIVA1 SLC16A3 SLC25A6 SLC2A4RG SLC32A1 SLC33A2 SLC35B2 SLC39A3 SLC41A3 SLC43A2 SLC4A2
SLC52A2 SLC75A1 SMARCD3 SMDT1 SMIM22 SMO SNRPB SNTA1 SNX17 SPATA2L SPNS1 SSBP4 SSNA1 SSR4 ST6GALNAC4 STK11 STK25 STRA6 STXBP2 SYNE4 SYNGR1 SYNGR2 SYTL1 TAPBPL TARBP2
TBC1D16 TBL3 TEDC1 THAP11 THEM6 TMC6 TMED1 TMED9 TMEM101 TMEM115 TMEM121 TMEM125 TMEM129 TMEM132A TMEM134 TMEM141 TMEM160 TMEM161A TMEM208 TMEM219 TMEM229B TMEM250 TMEM258 TMEM9 TNFRSF14
TNFRSF18 TOR4A TP53I13 TPRA1 TRABD TRAF7 TRAPPC6A TRMT61A TSC22D4 TSEN34 TSLIG3C TSPAN9 TSPO TSR3 TSSC4 TST TTYH3 TUBA4B TWF2 TXNRD2 UBL4A UBTD1 VILL VPS28 VPS51
VSTM2L VWA1 WDR18 WNT3A XAB2 XYLT2 YDJC YIF1A YIF1B YIPF2 ZDHHC12 ZDHHC24 ZFTRAF1 ZFYVE28 ZMYND10 ZNF219 ZNF428 ZNF524 ZNF581 ZNF628 ZNF837 ZNHIT1 ZNHIT2

Gene list: Top 500 downregulated genes in human nasal epithelial cells with SARS-CoV-2 infection (Wild Type, 72 hpi) from GEO GSE162131
Study: GSE162131
